GO term: microvillus
Species: Macaca mulatta
Database: Gene Ontology annotations
Description: Thin cylindrical membrane-covered projections on the surface of an animal cell containing a core bundle of actin filaments. Present in especially large numbers on the absorptive surface of intestinal cells.
Identifier: GO:0005902
Parent terms: is a actin-based cell projection
Child terms with annotated genes: microvillus membrane (16)
Aspect: cellular component
Evidence codes: IBA biological aspect of ancestor; IEA electronic annotation; ISS sequence or structural similarity

Genes annotated directly (6):
- A0A5F7ZFZ2: is active in, IBA | located in, IEA
- ANKS4B (ankyrin repeat and sterile alpha motif domain containing 4B): is active in, IBA | located in, IEA
- ENPP7 (ectonucleotide pyrophosphatase/phosphodiesterase 7): is active in, IBA | located in, IEA
- HYAL2 (hyaluronidase 2): located in, IEA; ISS
- TGFB1 (transforming growth factor beta 1): colocalizes with, IEA
- WWOX (WW domain containing oxidoreductase): colocalizes with, IEA

Genes annotated directly: located in, IEA | is active in, IBA (9):
- MYO1A (myosin IA)
- MYO1G (myosin IG)
- RDX (radixin)
- MYO1C (myosin IC)
- MSN (moesin)
- MYO7B (myosin VIIB)
- STARD10 (StAR related lipid transfer domain containing 10)
- EZR (ezrin)
- FSCN1 (fascin actin-bundling protein 1)

Genes annotated directly: located in, IEA (36):
ANGPT1, ATP6V1B1, ATP6V1B2, BBS2, CALML4, CBLIF, CD44, CDHR2, CDHR5, CLCA1, CLIC4, CLN6, CLRN1, CRB1, DCXR, ESPN, EXOC4, FOXA1, GRXCR1, ICAM2, IFT20, IQGAP2, JAM3, LRRK2, MYO6,
NHERF1, PDGFA, PDGFRA, PODXL, RAPGEF3, SLC27A4, TEK, TPRN, USH1C, VCAM1, VIL1

Genes annotated directly: is active in, IBA (8):
- FSCN3 (fascin actin-bundling protein 3)
- MYO1B (myosin IB)
- MYO1D (myosin ID)
- MYO1E (myosin IE)
- MYO1F (myosin IF)
- MYO1H (myosin IH)
- PROM1 (prominin 1)
- PROM2 (prominin 2)

Further genes annotated to more specific terms (11):
SLC7A11, CTNNB1, SLC38A4, SLC7A5, PDPN, ITGB3, ITGAV, CUBN, SLC7A8, PTPRH, SLC6A6
